# primary coenzyme Q10 deficiency 5

Organism: Drosophila melanogaster
Source: Alliance of Genome Resources disease annotations
Evidence codes: IEA electronic annotation

A primary coenzyme Q10 deficiency that has material basis in an autosomal recessive mutation of the COQ9 gene on chromosome 16q21.

Associated genes (1):
- Coq9 (Coenzyme Q9): implicated via orthology, IEA based on COQ9 (Hsa)

Identifier: DOID:0070242
Synonyms: COQ10D5; COQ9-RELATED CONDITION; COQ9-RELATED DISORDERS; encephalopathy-hypertrophic cardiomyopathy-renal tubular disease syndrome; ORDO:319678
Parent terms: is a coenzyme Q10 deficiency disease
